Organism: Homo sapiens
Source: Enrichr library Rare Diseases GeneRIF Gene Lists
Set type: genes associated with a disease
Resource: https://www.ncbi.nlm.nih.gov/gene/about-generif

Genes (137):
- MDM4 (MDM4 regulator of p53)
- KRAS (KRas proto-oncogene, GTPase)
- NR2C2 (nuclear receptor subfamily 2 group C member 2)
- CYP3A7 (cytochrome P450 family 3 subfamily A member 7)
- UTF1 (undifferentiated embryonic cell transcription factor 1)
- INHBA (inhibin subunit beta A)
- FSHR (follicle stimulating hormone receptor)
- PRDM1 (PR/SET domain 1)
- CYP1B1 (cytochrome P450 family 1 subfamily B member 1)
- NR5A1 (nuclear receptor subfamily 5 group A member 1)
- MDM2 (MDM2 proto-oncogene)
- PMAIP1 (phorbol-12-myristate-13-acetate-induced protein 1)
- HFE (homeostatic iron regulator)
- MIR302A (microRNA 302a)
- ABCB1 (ATP binding cassette subfamily B member 1)
- SPRY4 (sprouty RTK signaling antagonist 4)
- IGF2 (insulin like growth factor 2)
- TP53 (tumor protein p53)
- IGF2BP3 (insulin like growth factor 2 mRNA binding protein 3)
- NKX3-1 (NK3 homeobox 1)
- MME (membrane metalloendopeptidase)
- AMHR2 (anti-Mullerian hormone receptor type 2)
- MAGEA3 (MAGE family member A3)
- AMH (anti-Mullerian hormone)
- PAX8 (paired box 8)
- IGF1 (insulin like growth factor 1)
- GSTT1 (glutathione S-transferase theta 1)
- CTNNB1 (catenin beta 1)
- BAK1 (BCL2 antagonist/killer 1)
- AURKB (aurora kinase B)
- NR2C2AP (nuclear receptor 2C2 associated protein)
- CDH2 (cadherin 2)
- GJA1 (gap junction protein alpha 1)
- EGFR (epidermal growth factor receptor)
- CYP17A1 (cytochrome P450 family 17 subfamily A member 1)
- LIN28A (lin-28 RNA binding posttranscriptional regulator A)
- PROM1 (prominin 1)
- MIR373 (microRNA 373)
- CRIPTO (cripto, EGF-CFC family member)
- MYD88 (MYD88 innate immune signal transduction adaptor)
- DND1 (DND microRNA-mediated repression inhibitor 1)
- E2F1 (E2F transcription factor 1)
- LHCGR (luteinizing hormone/choriogonadotropin receptor)
- BRAF (B-Raf proto-oncogene, serine/threonine kinase)
- DICER1 (dicer 1, ribonuclease III)
- ESR1 (estrogen receptor 1)
- SOX2 (SRY-box transcription factor 2)
- POLG (DNA polymerase gamma, catalytic subunit)
- AFP (alpha fetoprotein)
- SDHD (succinate dehydrogenase complex subunit D)
- CLU (clusterin)
- MIR383 (microRNA 383)
- SFN (stratifin)
- RAC1 (Rac family small GTPase 1)
- CYP3A4 (cytochrome P450 family 3 subfamily A member 4)
- ESR2 (estrogen receptor 2)
- TSPY1 (testis specific protein Y-linked 1)
- TGFB1 (transforming growth factor beta 1)
- PIWIL2 (piwi like RNA-mediated gene silencing 2)
- WT1 (WT1 transcription factor)
- CYP19A1 (cytochrome P450 family 19 subfamily A member 1)
- MIR372 (microRNA 372)
- MIR199A1 (microRNA 199a-1)
- HMGA1 (high mobility group AT-hook 1)
- NANOG (Nanog homeobox)
- TBXT (T-box transcription factor T)
- WDR77 (WD repeat domain 77)
- PDGFRA (platelet derived growth factor receptor alpha)
- AR (androgen receptor)
- ERCC4 (ERCC excision repair 4, endonuclease catalytic subunit)
- HDAC1 (histone deacetylase 1)
- RASSF1 (Ras association domain family member 1)
- INSL3 (insulin like 3)
- XRCC1 (X-ray repair cross complementing 1)
- SALL4 (spalt like transcription factor 4)
- ANKRD30A (ankyrin repeat domain 30A)
- TP63 (tumor protein p63)
- APAF1 (apoptotic peptidase activating factor 1)
- ALPP (alkaline phosphatase, placental)
- TERT (telomerase reverse transcriptase)
- GDF3 (growth differentiation factor 3)
- ERBB2 (erb-b2 receptor tyrosine kinase 2)
- CYP1A1 (cytochrome P450 family 1 subfamily A member 1)
- KITLG (KIT ligand)
- DNMT1 (DNA methyltransferase 1)
- MIR371A (microRNA 371a)
- DDX1 (DEAD-box helicase 1)
- TCL1A (TCL1 family AKT coactivator A)
- BCL10 (BCL10 immune signaling adaptor)
- HIF1A (hypoxia inducible factor 1 subunit alpha)
- CDH1 (cadherin 1)
- MIR367 (microRNA 367)
- CDX2 (caudal type homeobox 2)
- PTEN (phosphatase and tensin homolog)
- PRMT5 (protein arginine methyltransferase 5)
- INHBB (inhibin subunit beta B)
- PDPN (podoplanin)
- CYP1A2 (cytochrome P450 family 1 subfamily A member 2)
- CGB3 (chorionic gonadotropin subunit beta 3)
- PRAME (PRAME nuclear receptor transcriptional regulator)
- BLMH (bleomycin hydrolase)
- AZF1
- FOXL2 (forkhead box L2)
- ERCC1 (ERCC excision repair 1, endonuclease non-catalytic subunit)
- GSTM1 (glutathione S-transferase mu 1)
- MTOR (mechanistic target of rapamycin kinase)
- PRSS21 (serine protease 21)
- HSD17B4 (hydroxysteroid 17-beta dehydrogenase 4)
- DMRT1 (doublesex and mab-3 related transcription factor 1)
- HSD17B1 (hydroxysteroid 17-beta dehydrogenase 1)
- SOX17 (SRY-box transcription factor 17)
- CLPTM1L (CLPTM1 like)
- GPER1 (G protein-coupled estrogen receptor 1)
- PGR (progesterone receptor)
- CCNK (cyclin K)
- GPC3 (glypican 3)
- GAB2 (GRB2 associated binding protein 2)
- DNMT3B (DNA methyltransferase 3 beta)
- INHBC (inhibin subunit beta C)
- SOX9 (SRY-box transcription factor 9)
- SRD5A2 (steroid 5 alpha-reductase 2)
- PTGDS (prostaglandin D2 synthase)
- BIRC5 (baculoviral IAP repeat containing 5)
- INHA (inhibin subunit alpha)
- CTAG1B (cancer/testis antigen 1B)
- ATF7IP (activating transcription factor 7 interacting protein)
- PDE11A (phosphodiesterase 11A)
- POU5F1 (POU class 5 homeobox 1)
- GSTP1 (glutathione S-transferase pi 1)
- MIR142 (microRNA 142)
- AURKA (aurora kinase A)
- AKT1 (AKT serine/threonine kinase 1)
- FXYD5 (FXYD domain containing ion transport regulator 5)
- CYP3A5 (cytochrome P450 family 3 subfamily A member 5)
- KIT (KIT proto-oncogene, receptor tyrosine kinase)
- SYCP1 (synaptonemal complex protein 1)
- DNMT3A (DNA methyltransferase 3 alpha)

Gene list: Testicular cancer
